# myofibrillar myopathy 1

Organism: Danio rerio
Source: Alliance of Genome Resources disease annotations
Evidence codes: IC inferred by curator; IEA electronic annotation

A myofibrillar myopathy that has material basis in heterozygous, homozygous, or compound heterozygous mutation in the desmin gene on chromosome 2q35.

Associated genes (3):
- desma (desmin a): implicated, IC (ct122aGt) PMID:26051936; IC (sa5) PMID:26051936 | implicated via orthology, IEA based on DES (Hsa), Des (Mmu) | marker via orthology, IEA based on DES (Hsa)
- desmb (desmin b): implicated via orthology, IEA based on DES (Hsa), Des (Mmu) | marker via orthology, IEA based on DES (Hsa)
- ldb3a (LIM domain binding 3a): implicated via orthology, IEA based on Ldb3 (Mmu)

Identifier: DOID:0080092
Synonyms: arrhythmogenic right ventricular cardiomyopathy 7; arrhythmogenic right ventricular dysplasia, familial, 7; ARVC7; ARVD7; autosomal recessive limb-girdle muscular dystrophy due to desmin deficiency; autosomal recessive limb-girdle muscular dystrophy type 2R
Parent terms: is a arrhythmogenic right ventricular cardiomyopathy; is a autosomal dominant disease; is a myofibrillar myopathy; is a autosomal recessive limb-girdle muscular dystrophy
